Therapeutic Target Database, successful target

Drugs by highest clinical status
Approved: Metformin (modulator)
Investigative: [14C]TEA (modulator)

Function: Solute transporter for tetraethylammonium (TEA), 1-methyl-4-phenylpyridinium (MPP), cimetidine, N-methylnicotinamide (NMN), metformin, creatinine, guanidine, procainamide, topotecan, estrone sulfate, acyclovir, ganciclovir and also the zwitterionic cephalosporin, cephalexin and cephradin. Seems to also play a role in the uptake of oxaliplatin (a new platinum anticancer agent). Able to transport paraquat (PQ or N,N-dimethyl-4-4'-bipiridinium); a widely used herbicid. Responsible for the secretion of cationic drugs across the brush border membranes.
Synonyms: hMATE-1; Multidrug and toxin extrusion protein 1; MATE1; MATE-1
Gene: SLC47A1
Target: Solute carrier family 47 member 1 (SLC47A1)
